Organism: Homo sapiens
Source: Harmonizome
Target genes of microRNAs from published experiments

hsa-miR-27b-5p: CDH2, ZNF264
hsa-miR-9-3p: ITGB1, RCOR1
hsa-miR-331-5p: CCDC6, PKIG, SAFB
hsa-miR-708-3p: MPL, N4BP1, OTUB1, TEX261
hsa-miR-520h: ABCG2, CDKN1A, ID1, ID3, SMAD6, VEGFA
hsa-miR-519c-3p: ABCG2, CDKN1A, ELAVL1, HIF1A, PTEN, TIMP2

Collection: MiRTarBase microRNA Targets
